GO term: DNA-dependent protein kinase-DNA ligase 4 complex
Species: Gallus gallus
Database: Gene Ontology annotations
Description: A large protein complex which is involved in the repair of DNA double-strand breaks and, in mammals, V(D)J recombination events. It consists of the DNA-dependent protein kinase catalytic subunit (DNA-PKcs), the DNA end-binding heterodimer Ku, the nuclear phosphoprotein XRCC4 or a homolog thereof, and DNA ligase IV.
Identifier: GO:0005958
Parent terms: is a nonhomologous end joining complex; is a nuclear protein-containing complex
Aspect: cellular component
Evidence codes: IBA biological aspect of ancestor; IEA electronic annotation; ISS sequence or structural similarity

Genes annotated directly (5):
- LIG4 (DNA ligase 4): part of, IBA; IEA; ISS
- XRCC5 (X-ray repair cross complementing 5): part of, IEA
- PRKDC (protein kinase, DNA-activated, catalytic polypeptide): part of, IEA
- NHEJ1 (non-homologous end joining factor 1): part of, IEA
- XRCC4 (X-ray repair cross complementing 4): part of, IBA; IEA
